Organism: Homo sapiens
Source: DGIdb

Targets (10):
- CHRNA7 (cholinergic receptor nicotinic alpha 7 subunit): blocker; GuideToPharmacology
- CYP2C9 (cytochrome P450 family 2 subfamily C member 9): DTC
- CYP2D6 (cytochrome P450 family 2 subfamily D member 6 (gene/pseudogene)): DTC
- CYP3A4 (cytochrome P450 family 3 subfamily A member 4): DTC
- CHRNA4 (cholinergic receptor nicotinic alpha 4 subunit): blocker; GuideToPharmacology, TTD
- CHRNA1 (cholinergic receptor nicotinic alpha 1 subunit): blocker; GuideToPharmacology
- CHRNA3 (cholinergic receptor nicotinic alpha 3 subunit): blocker; GuideToPharmacology
- CHRNA6 (cholinergic receptor nicotinic alpha 6 subunit): blocker; GuideToPharmacology
- CHRNA2 (cholinergic receptor nicotinic alpha 2 subunit): blocker; GuideToPharmacology, TEND, TdgClinicalTrial
- CYP1A2 (cytochrome P450 family 1 subfamily A member 2): DTC

Compound: MECAMYLAMINE
